GO term: microtubule nucleation by spindle pole body
Species: Candida parapsilosis CDC317
Database: Gene Ontology annotations
Description: The 'de novo' formation of a microtubule, mediated by the spindle pole body.
Identifier: GO:0051417
Synonyms: microtubule nucleation by SPB; SPB-mediated microtubule nucleation; spindle pole body-mediated microtubule nucleation
Parent terms: is a microtubule nucleation by microtubule organizing center
Aspect: biological process
Evidence codes: IEA electronic annotation

Genes annotated directly (1):
- CPAR2_201100 (uncharacterized protein): acts upstream of or within, IEA
